Organism: Homo sapiens
Source: Human Phenotype Ontology gene annotations

Genes with this phenotype in their diseases (1):
- PKP2 (plakophilin 2): arrhythmogenic right ventricular dysplasia 9 (OMIM:609040, 4/11)

Phenotype: Fibrofatty replacement of right ventricular myocardium
Replacement of the myocardium of the right ventricular free wall by fat and fibrous tissue.
Identifier: HP:0034364
Parent terms: is a Abnormal right ventricle morphology
